DG(22:6(4Z,7Z,10Z,13Z,16Z,19Z)/20:4(5Z,8Z,11Z,14Z)/0:0)
Homo sapiens, Harmonizome dataset HMDB Metabolites of Enzymes

Link: http://www.hmdb.ca/metabolites/HMDB07779
Set type: metabolite
Association: protein-metabolite associations by manual literature curation
Measurement: association by literature curation

Genes (120):
AGK, AKAP13, ARAF, ARHGAP29, ARHGAP45, ARHGEF2, ARHGEF28, AWAT1, AWAT2, BRAF, CDC42BPA, CDC42BPB, CDC42BPG, CDIPT, CDS1, CDS2, CEL, CHN1, CHN2, CHPT1, CIT, DAGLA, DAGLB, DEF8, DGAT1,
DGAT2, DGAT2L6, DGKA, DGKB, DGKD, DGKE, DGKG, DGKH, DGKI, DGKK, DGKQ, DGKZ, GAL3ST1, GMIP, KSR1, KSR2, LIPC, LIPE, LIPF, LIPG, LPL, MOGAT1, MOGAT2, MOGAT3, MYO9A,
MYO9B, PCYT1A, PDZD8, PGS1, PITPNM1, PLCB1, PLCB2, PLCB3, PLCB4, PLCD1, PLCD3, PLCD4, PLCE1, PLCG1, PLCG2, PLCH1, PLCH2, PLCZ1, PLEKHM1, PLEKHM1P1, PLEKHM3, PLPP1, PLPP2, PLPP3, PNLIP,
PNLIPRP1, PNLIPRP2, PNLIPRP3, PNPLA2, PNPLA3, PNPLA4, PRKCA, PRKCB, PRKCD, PRKCE, PRKCG, PRKCH, PRKCI, PRKCQ, PRKCZ, PRKD1, PRKD2, PRKD3, RACGAP1, RAF1, RAPGEF2, RASGRP1, RASGRP2, RASGRP3, RASGRP4,
RASSF1, RASSF5, ROCK1, ROCK2, SGMS1, SGMS2, SNTG1, STAC, STAC2, STAC3, TNS2, TRPC3, TRPC6, TRPC7, UNC13A, UNC13B, UNC13C, VAV1, VAV2, VAV3
